Set: CCL1
Species: Homo sapiens
Database: Harmonizome dataset Pathway Commons Protein-Protein Interactions
Description: chemokine (C-C motif) ligand 1. This antimicrobial gene is one of several chemokine genes clustered on the q-arm of chromosome 17. Chemokines form a superfamily of secreted proteins involved in immunoregulatory and inflammatory processes. The superfamily is divided into four subfamilies based on the arrangement of the N-terminal cysteine residues of the mature peptide. This chemokine, a member of the CC subfamily, is secreted by activated T cells and displays chemotactic activity for monocytes but not for neutrophils. It binds to the chemokine (C-C motif) receptor 8. [provided by RefSeq, Sep 2014] (NCBI Entrez Gene Database, 6346)
Link: http://www.ncbi.nlm.nih.gov/gene/6346
Set type: interacting protein
Association: protein-protein associations from low-throughput or high-throughput protein-protein interaction data
Measurement: association by data aggregation

Genes (3):
CCR1, CCR8, HUWE1
